Organism: Dictyostelium discoideum
Source: Gene Ontology annotations
Aspect: biological process
Evidence codes: IBA biological aspect of ancestor

Genes annotated directly (1):
- eIF6 (eukaryotic translation initiation factor 6): involved in, IBA

GO term: assembly of large subunit precursor of preribosome
The aggregation, arrangement and bonding together of a set of components to form the large subunit precursor of the preribosome.
Identifier: GO:1902626
Synonyms: preribosome, large subunit precursor formation
Parent terms: is a protein-RNA complex assembly; part of ribosomal large subunit assembly
